HP_LARGE_JOINT_HYPERMOBILITY
Homo sapiens, MSigDB 2026.2.Hs, Human Phenotype Ontology

Large joint hypermobility. The capability that a large joint (or a group of joints) has to move, passively and/or actively, beyond normal limits along physiological axes. Large joints include shoulders, elbows, hips, knees, and ankles. []

Exact source: HP:0430047

Members (10):
B3GALT6, COMP, DOT1L, EMILIN1, FGFR3, FKBP14, LMX1B, MEFV, PPIB, TNFRSF1A
